microRNA set: SPATA20
Species: Homo sapiens
Database: miEAA, miRTarBase mature

microRNAs (1):
hsa-miR-335-5p
